Organism: Homo sapiens
Source: DisGeNET, all sources
Class: Neoplastic Process

Score 0.1 to 0.3 (3):
- ALK (ALK receptor tyrosine kinase)
- EGFR (epidermal growth factor receptor)
- CD274 (CD274 molecule)

Score below 0.1, mostly text-mined (103):
- PDCD1 (programmed cell death 1)
- KRAS (KRas proto-oncogene, GTPase)
- ROS1 (ROS proto-oncogene 1, receptor tyrosine kinase)
- BRAF (B-Raf proto-oncogene, serine/threonine kinase)
- ERBB2 (erb-b2 receptor tyrosine kinase 2)
- EGF (epidermal growth factor)
- VEGFA (vascular endothelial growth factor A)
- BRCA1 (BRCA1 DNA repair associated)
- CTLA4 (cytotoxic T-lymphocyte associated protein 4)
- ERCC1 (ERCC excision repair 1, endonuclease non-catalytic subunit)
- KDR (kinase insert domain receptor)
- MET (MET proto-oncogene, receptor tyrosine kinase)
- TP53 (tumor protein p53)
- TWIST1 (twist family bHLH transcription factor 1)
- CEACAM5 (CEA cell adhesion molecule 5)
- ESR1 (estrogen receptor 1)
- EPCAM (epithelial cell adhesion molecule)
- RET (ret proto-oncogene)
- CXCL12 (C-X-C motif chemokine ligand 12)
- TYMS (thymidylate synthetase)
- CXCR4 (C-X-C motif chemokine receptor 4)
- EML4 (EMAP like 4)
- CHFR (checkpoint with forkhead and ring finger domains)
- MALAT1 (metastasis associated lung adenocarcinoma transcript 1)
- PARP1 (poly(ADP-ribose) polymerase 1)
- ATM (ATM serine/threonine kinase)
- CCND2 (cyclin D2)
- CDH1 (cadherin 1)
- CDK2 (cyclin dependent kinase 2)
- CDKN2A (cyclin dependent kinase inhibitor 2A)
- CHEK1 (checkpoint kinase 1)
- CHRNA3 (cholinergic receptor nicotinic alpha 3 subunit)
- ABCC2 (ATP binding cassette subfamily C member 2)
- COL11A1 (collagen type XI alpha 1 chain)
- CREB1 (cAMP responsive element binding protein 1)
- CRP (C-reactive protein)
- CTAG1B (cancer/testis antigen 1B)
- CYP2C19 (cytochrome P450 family 2 subfamily C member 19)
- FOXM1 (forkhead box M1)
- HOXD10 (homeobox D10)
- IGF1 (insulin like growth factor 1)
- ITGAV (integrin subunit alpha V)
- JUN (Jun proto-oncogene, AP-1 transcription factor subunit)
- KISS1 (KiSS-1 metastasis suppressor)
- MMP9 (matrix metallopeptidase 9)
- MT1E (metallothionein 1E)
- MTHFR (methylenetetrahydrofolate reductase)
- NTRK1 (neurotrophic receptor tyrosine kinase 1)
- PDGFRB (platelet derived growth factor receptor beta)
- PIK3CA (phosphatidylinositol-4,5-bisphosphate 3-kinase catalytic subunit alpha)
- PKM (pyruvate kinase M1/2)
- PLK1 (polo like kinase 1)
- MAPK11 (mitogen-activated protein kinase 11)
- MAP2K1 (mitogen-activated protein kinase kinase 1)
- PRL (prolactin)
- PTEN (phosphatase and tensin homolog)
- S100B (S100 calcium binding protein B)
- TSPAN31 (tetraspanin 31)
- SELE (selectin E)
- SLC5A5 (solute carrier family 5 member 5)
- SNAI2 (snail family transcriptional repressor 2)
- SPP1 (secreted phosphoprotein 1)
- SREBF2 (sterol regulatory element binding transcription factor 2)
- STK11 (serine/threonine kinase 11)
- ZEB1 (zinc finger E-box binding homeobox 1)
- TERT (telomerase reverse transcriptase)
- TGFBI (transforming growth factor beta induced)
- THBS1 (thrombospondin 1)
- TNF (tumor necrosis factor)
- TNFAIP6 (TNF alpha induced protein 6)
- CRISP2 (cysteine rich secretory protein 2)
- PAX8 (paired box 8)
- TNFSF14 (TNF superfamily member 14)
- CCT2 (chaperonin containing TCP1 subunit 2)
- KLK11 (kallikrein related peptidase 11)
- DKK1 (dickkopf Wnt signaling pathway inhibitor 1)
- SMUG1 (single-strand-selective monofunctional uracil-DNA glycosylase 1)
- SETD2 (SET domain containing 2, histone lysine methyltransferase)
- ZFR (zinc finger RNA binding protein)
- NANS (N-acetylneuraminate synthase)
- PRR13 (proline rich 13)
- ACKR3 (atypical chemokine receptor 3)
- S100A14 (S100 calcium binding protein A14)
- PRDM14 (PR/SET domain 14)
- CLPTM1L (CLPTM1 like)
- KISS1R (KISS1 receptor)
- SPZ1 (spermatogenic leucine zipper 1)
- UCN2 (urocortin 2)
- MTDH (metadherin)
- PRSS55 (serine protease 55)
- CTAG1A (cancer/testis antigen 1A)
- COPD (Pulmonary disease, chronic obstructive, severe early-onset)
- S100A7A (S100 calcium binding protein A7A)
- MIR126 (microRNA 126)
- MIR148A (microRNA 148a)
- MIR183 (microRNA 183)
- MIR224 (microRNA 224)
- MIR29B1 (microRNA 29b-1)
- MIR29B2 (microRNA 29b-2)
- MIR33A (microRNA 33a)
- MARCHF11 (membrane associated ring-CH-type finger 11)
- MIR375 (microRNA 375)
- MIR499A (microRNA 499a)

Disease: Metastatic non-small cell lung cancer
UMLS: C0278987
